Set: GOCC_NON_MOTILE_CILIUM_MEMBRANE
Species: Mus musculus
Database: MSigDB 2026.2.Mm, GO cellular component
Description: non-motile cilium membrane
Exact source: GO:0098804

Members (9):
- Ptch1 (patched 1)
- Smo (smoothened, frizzled class receptor)
- Adcy3 (adenylate cyclase 3)
- Mc4r (melanocortin 4 receptor)
- Gpr161 (G protein-coupled receptor 161)
- Cnga4 (cyclic nucleotide gated channel alpha 4)
- Cnga2 (cyclic nucleotide gated channel alpha 2)
- Cngb1 (cyclic nucleotide gated channel beta 1)
- Grk2 (G protein-coupled receptor kinase 2)
